Set: MP_ABNORMAL_EXTRAEMBRYONIC_ENDODERM_FORMATION
Species: Mus musculus
Database: MSigDB 2026.2.Mm, Mammalian Phenotype Ontology
Description: malformation of the derivative of the hypoblast cells that migrate into the blastocyst cavity, and line the cavity, giving rise to the primary and definitive yolk sacs; the extraembryonic endoderm fills the remaining cavity of the blastocyst
Exact source: MP:0001724

Members (17):
- Myl1 (myosin, light polypeptide 1)
- Trim28 (tripartite motif-containing 28)
- Hsp90b1 (heat shock protein 90, beta (Grp94), member 1)
- Fgf4 (fibroblast growth factor 4)
- Snx13 (sorting nexin 13)
- Lamtor1 (late endosomal/lysosomal adaptor, MAPK and MTOR activator 1)
- Hnf1b (HNF1 homeobox B)
- Hand1 (heart and neural crest derivatives expressed 1)
- Tnrc6a (trinucleotide repeat containing 6a)
- Foxd3 (forkhead box D3)
- Zfp568 (zinc finger protein 568)
- Wnt3 (WNT family member 3)
- Has2 (hyaluronan synthase 2)
- Prickle1 (prickle planar cell polarity protein 1)
- Smad2 (SMAD family member 2)
- Pelo (pelota mRNA surveillance and ribosome rescue factor)
- Htt (huntingtin)
